Organism: Homo sapiens
Source: Enrichr library Enrichr Submissions TF-Gene Coocurrence
Set type: genes that most often occur with a transcription factor in gene lists submitted by users
Resource: http://amp.pharm.mssm.edu/Enrichr

Genes (299):
AARS1, ABCE1, ACLY, ACTB, ACTG1, ACTR3, AHCY, AIMP2, AK2, ALDOA, ANXA2, APEX1, ASNS, ATIC, ATP5F1A, ATP5F1B, ATP5F1C, ATP5PO, AURKB, BHLHE40, BRIX1, BZW2, C1QBP, CACYBP, CCT2,
CCT3, CCT4, CCT5, CCT6A, CCT7, CCT8, CDC20, CDK1, CFL1, CLTC, CSE1L, CSTB, CTPS1, CYCS, DARS1, DDOST, DDR2, DDX1, DDX18, DDX21, DDX39A, DHX15, DKC1, DNAJA1, DNPEP,
EBNA1BP2, EEF1A1, EEF1B2, EEF1D, EEF1E1, EEF1G, EEF2, EIF1, EIF2S1, EIF2S2, EIF3A, EIF3B, EIF3D, EIF3E, EIF3I, EIF3L, EIF4A1, EIF4A3, EIF5A, ENO1, EPRS1, ETF1, FANCA, FARSA, FASN,
FBL, FEN1, FKBP4, FLNB, G3BP1, GAPDH, GARS1, GART, GNL3, GPI, GSPT1, GTPBP4, H2AZ1, HMGB2, HNRNPA2B1, HNRNPAB, HNRNPC, HNRNPD, HNRNPM, HNRNPU, HOOK2, HPRT1, HSP90AA1, HSP90AB1, HSP90B1,
HSPA4, HSPA5, HSPA8, HSPA9, HSPD1, HSPE1, HSPH1, IARS1, IDH3A, ILF2, IMPDH2, IPO5, KARS1, KPNA2, KPNB1, LARS1, LDHA, LDHB, LGALS1, LMNB1, LRIG1, LRPPRC, LRRC59, LYAR, MAD2L1,
MARS1, MAT2A, MCM2, MCM3, MCM4, MCM5, MCM6, MCM7, MDH2, MIF, MRPS12, MRPS7, MRTO4, MTHFD1, MTHFD2, MYC, NAA15, NAP1L1, NARS1, NCOA3, NHP2, NIFK, NME1, NOLC1, NOP16,
NOP56, NOP58, NPM1, NSUN2, NUCLEOLIN, NUDC, ODC1, ORC6, PA2G4, PABPC1, PAICS, PARP1, PCBP1, PCNA, PFN1, PGK1, PHB1, PHB2, PHGDH, PITRM1, PKM, PNPT1, POLR1B, POLR1G, PPA1,
PPIA, PRDX1, PRDX6, PRMT1, PRNP, PRPF19, PSAT1, PSMA1, PSMA3, PSMA4, PSMA5, PSMA6, PSMA7, PSMB2, PSMB3, PSMB6, PSMC2, PSMC3, PSMC5, PSMD1, PSMD12, PSMD14, PTBP1, PTGES3, RACK1,
RAN, RANBP1, RARS1, RCC1, RFC4, RPF2, RPL10A, RPL11, RPL12, RPL13A, RPL14, RPL15, RPL18, RPL19, RPL23, RPL27, RPL27A, RPL3, RPL31, RPL35, RPL4, RPL5, RPL6, RPL7, RPL7A,
RPL8, RPLP0, RPS11, RPS13, RPS14, RPS15A, RPS16, RPS19, RPS2, RPS24, RPS3, RPS5, RPS6, RPS8, RPS9, RPSA, RRM1, RRM2, RRS1, RSL1D1, RUVBL1, RUVBL2, SARS1, SERBP1, SET,
SHMT2, SLC25A3, SLC25A5, SNRPA1, SNRPB, SNRPD1, SNRPF, SOAT2, SRM, SRSF1, SRSF2, SRSF7, SSRP1, STIP1, STMN1, SYNCRIP, TARS1, TCP1, TFRC, TMPO, TOMM40, TOP2A, TPI1, TRAF3, TRAP1,
TRIM28, TUBA1B, TUBA1C, TUBA4A, TUBB, TUBB4B, UBE2T, UCHL5, UTP4, VARS1, VCP, VDAC1, VIM, WDR12, WDR43, WDR75, XPO1, XRCC5, XRCC6, YARS1, YBX1, YBX3, YWHAQ, YWHAZ

Set: FARSB
